WAY-340619
Homo sapiens, Probes & Drugs

Targets (8):
- PHKA2 (phosphorylase kinase regulatory subunit alpha 2): biochemical pActivity 4.85
- ALDH1A1 (aldehyde dehydrogenase 1 family member A1): biochemical pActivity 4.6
- NPC1 (NPC intracellular cholesterol transporter 1): biochemical pActivity 5.7
- KDM4E (lysine demethylase 4E): biochemical pActivity 5.1
- SMN1 (survival of motor neuron 1, telomeric): biochemical pActivity 4.8
- RORC (RAR related orphan receptor C): biochemical pActivity 6.4
- HPGD (15-hydroxyprostaglandin dehydrogenase): biochemical pActivity 4.5
- MAPT (microtubule associated protein tau): biochemical pActivity 5.1
